Organism: Homo sapiens
Source: Probes & Drugs

Targets (4):
- NFKB2 (nuclear factor kappa B subunit 2): cellular pActivity 8.52
- RELA (RELA proto-oncogene, NF-kB subunit): cellular pActivity 4.7
- JUN (Jun proto-oncogene, AP-1 transcription factor subunit): cellular pActivity 8.52
- NFKB1 (nuclear factor kappa B subunit 1): cellular pActivity 8.52

Compound: PD129444
